Organism: Homo sapiens
Source: Probes & Drugs

Targets (5):
- HSP90AB1 (heat shock protein 90 alpha family class B member 1): biochemical pActivity 6.16
- KDM4C (lysine demethylase 4C): biochemical pActivity 6.89
- MAP2K1 (mitogen-activated protein kinase kinase 1): biochemical pActivity 6.15
- RAF1 (Raf-1 proto-oncogene, serine/threonine kinase): biochemical pActivity 6.05
- TDP2 (tyrosyl-DNA phosphodiesterase 2): biochemical pActivity 6.11

Compound: ZINC267655
